Organism: Homo sapiens
Source: Enrichr library Rummagene signatures
Set type: gene sets mined from supplementary tables of open-access papers
Resource: https://rummagene.com/

Labelled up (169):
A2M, ABHD17C, ACSM2A, ACSM2B, ACTN4, ADM, AFAP1L2, ALCAM, ALG10, ALG10B, ARHGEF5, ARRDC3, AURKB, BAIAP2L1, BAK1, BCL6, BCL9L, BIRC7, BNIP3, BRD3OS, BRD7, C1QTNF9, C1QTNF9B, CCDC121, CCNE2,
CD9, CDH19, CDH24, CDHR3, CDK1, CEMIP, CENPQ, CITED1, COL4A1, COL6A3, COX14, CRIP2, CSPG4, CTLA4, CXXC5, CYP24A1, DDIT4, DEPDC1, DKK1, DNAAF10, EFNA3, EGR2, EGR3, ELAC1, EVI2B,
FABP3, FAM131C, FAM209A, FAM209B, FEZF1, FLRT2, FN1, FRZB, GADD45B, GINS3, GNG5, GNG5B, GULP1, HAPLN3, HHIP, HJURP, HMGA1, HPCAL1, HROB, IER3, IFNL1, IFNL2, IFNL3, IGFBP5, IL10,
IL11, ISG20, ITGA3, ITGA6, ITPR3, KCNN4, KIF18B, KIF2C, L1CAM, LIF, LPL, LRP10, MAD2L1, MDGA1, MFGE8, MKI67, MSL3, NDC80, NFATC2, NGFR, NNMT, NOX4, NR4A2, NT5E, NUDT14,
OGFOD2, OSBPL10, PCLAF, PCOLCE, PDCD6, PLAC8, PLAUR, PLB1, PLK1, PLP2, PLPP4, PMEPA1, PPFIBP1, PPP1R18, PRAF2, PRR5, PTPRE, PXMP2, RAPH1, RDH8, RHBDF1, RPL36A, RUNDC1, RUNX2, S100A2,
S100A7, S100A7A, S100A7P3, SCUBE3, SEMA3B, SERPINE1, SHCBP1, SIPA1L1, SKA1, SLC25A37, SLC27A3, SLC29A4, SLC2A1, SPC25, SPON2, STC1, TAFA5, TGFB1, TGFBI, TGIF2, TIMP1, TIMP3, TMEM229B, TMTC2, TNC,
TNNT1, TRAF1, TRIM62, TROAP, TSC22D3, TTR, TUBA3C, TUBA3D, UBE2C, UBQLN4, USP12, VEGFA, VGF, WDR54, YWHAZ, ZBTB42, ZFP36, ZHX1, ZNF689

Set: PMC5719420-41467 2017 1573 MOESM4 ESM.xlsx-UP-Ensembl Gene ID
Study: PMC5719420
